MAP3K11 (mitogen-activated protein kinase kinase kinase 11)
Homo sapiens, KEA3, PhosphoSitePlus 2021 library

Content: substrates from PhosphoSitePlus

Substrates (6):
MAP3K11, MAP2K3, MAP2K4, PRKAA1, PAK1, PIN1
